regulation of biosynthetic process
Homo sapiens, Harmonizome dataset GO Biological Process Annotations 2023

Any process that modulates the frequency, rate or extent of the chemical reactions and pathways resulting in the formation of substances. (Gene Ontology, GO_0009889)

Link: http://amigo.geneontology.org/amigo/term/GO_0009889
Set type: biological process
Association: gene-biological process associations from curated gene annotations
Measurement: association by literature curation

Genes (11):
ALOX5, CCN6, GSTP1, MID1IP1, PCK1, PIKFYVE, SLC25A33, SNCA, SPHK2, THRSP, UCP1
